Reduced muscle fiber alpha dystroglycan
Homo sapiens, DisGeNET, all sources

UMLS: C4022646
Class: Finding

Score 0.1 to 0.3 (10):
DAG1, FKTN, LARGE1, POMT1, GMPPB, POMT2, POMGNT1, FKRP, POMK, CRPPA
